TG(22:5(4Z,7Z,10Z,13Z,16Z)/20:0/20:5(5Z,8Z,11Z,14Z,17Z))
Homo sapiens, Harmonizome dataset HMDB Metabolites of Enzymes

Link: http://www.hmdb.ca/metabolites/HMDB54945
Set type: metabolite
Association: protein-metabolite associations by manual literature curation
Measurement: association by literature curation

Genes (34):
PLB1, DGAT1, MGLL, APOA1, APOA4, APOC3, SLC27A1, CPT1A, APOB, PNLIP, PNLIPRP1, LIPE, MOGAT2, LIPG, MOGAT1, PNLIPRP2, LIPC, CES1, MTTP, APOE, P4HB, PNPLA4, LIPF, CETP, MOGAT3,
CEL, CPT2, CPT1B, LPL, APOA5, CD36, LIPA, DGAT2, PNPLA3
